positive regulation of root hair elongation
Arabidopsis thaliana, Gene Ontology annotations

Any process that activates or increases the frequency, rate or extent of root hair elongation.

Identifier: GO:1902892
Synonyms: up regulation of root hair elongation; up-regulation of root hair elongation; upregulation of root hair elongation
Parent terms: is a positive regulation of cell growth; is a positive regulation of developmental growth; is a regulation of root hair elongation; is a positive regulation of cell maturation
Regulates: positively regulates root hair elongation
Aspect: biological process
Evidence codes: IMP mutant phenotype

Genes annotated directly (1):
- SPI (BEACH-DOMAIN HOMOLOG A1): involved in, IMP PMID:33881536
